Organism: Homo sapiens
Source: ChEA3 tissue library, other lower GI
Content: genes co-expressed with the factor in samples of this tissue

Co-expressed genes (300):
ZNF430, ZFP82, STAU2, TSGA10, ZNF486, MTA3, GPATCH2, RP5-1000K24.2, SGK3, AK9, MINDY2, ZNF506, GSTO2, MIGA1, ZNF793, BDP1, TMEM161B, SRGAP1, AMN1, HSPA4L, NEMF, KIF3A, ODF2L, CRPPA, ZCCHC2,
RSBN1L, ATAD5, NETO2, ETFBKMT, PCDHA10, LARP1B, ANKRD45, DNAH7, CRYZL1, ZNF429, STK33, ZBTB25, LYRM7, PPP1R9A, PNPT1, SPATA17, DCDC2, AP4S1, RP11-74M13.4, EXPH5, ANKRD12, GPALPP1, ALG11, ZMYND8, FAM76A,
C6orf163, SCLT1, ZNF844, WBP2NL, MPV17L, ZNF568, H2BC26, UEVLD, NPHP1, ARID4B, SIM2, HTN3, USP8, KIR3DX1, TSPAN19, FBXW7, AGO3, SCAI, ZNF566, YIPF4, UTP15, FBXL2, KLLN, CA5B, CCDC39,
ANKRD36B, TMEM192, CADM1, ECT2L, DRC9, SCN1A, ZNF675, SENP7, NUGGC, KB-1980E6.2, ZNF100, DMAC2L, C5orf46, GABPB2, TUBGCP5, SEC62, TAF1D, ZNF583, ATXN3, NOX5, FAM221A, CCDC90B, CCDC122, ZNF470, HRH1,
ARL5C, GGTLC3, ZBTB8B, AC007040.11, ZNF461, MTBP, MCF2L2, TOGARAM2, ANKRD18A, ZNF616, RP11-176H8.1, SHTN1, NUBPL, CTD-2026D20.3, ZNF846, RNF115, ZNF439, FRA10AC1, ZNF546, ZNF383, RBM25, PURA, ZNF891, ZNF431, TADA2A,
ZNF268, DNAH12, VASH2, SPAG1, IMPG2, NFXL1, TRIM13, SENP8, THAP9, DNAL1, ZNF714, SRSF12, AFG2A, ZNF302, CFAP221, DRC8, RAD9B, GLB1L3, KLRD1, SLTM, SREK1, EFCAB6, KRT7, ZFP30, EXOC1,
GAST, POLN, PRRG4, ABHD12B, BET1, ZNF791, ZNF681, GUSBP5, DNAH5, SAG, FBXO22, PREPL, AP1S3, RP11-313J2.1, PPIG, HOOK3, ZNF90P1, PLA2G2C, NAA15, RAD51D, FRMD4B, LIMS3, CSPP1, BBS5, GPR12,
PRP4K, FBXL20, RHD, ZNF234, GPAA1P1, KCNB1, SLX4IP, ZNF667, TUBD1, CTD-2568A17.1, ZNF273, ZNF713, PROSER2, REST, NKAPD1, OTUD6B, DUSP18, SMIM14, CSTF1, MANSC1, DNAJC24, TLCD5, ZNF200, BBOF1, KRR1,
CCDC30, PRKAA2, MAP3K19, CMTM7, BCL7A, EXOSC6, TRIM72, CYP4F8, RBM39, PLA2G2D, RAD54L2, MACROD2, PLCB4, KCNJ6, PSTK, ZSCAN31, RPAP3, RPGR, LLPH, THAP6, MTDH, PPM1K, ZNF595, ZNF440, DRC2,
ACBD7, NUCB2, RP11-680E19.1, TTC16, RSKR, NWD1, GOSR1, ARID4A, IFT74, RNF223, ZNF141, RSPH3, NEK5, FCF1, GPR137C, ERCC4, INHBB, LEO1, CCDC146, RSF1, NPFFR1, RP11-255H23.2, ZNF701, CD200, ZNF257,
IFT56, ZCCHC8, ASB14, LCA5L, PRPF38B, ALDH8A1, ZNF674, ABRAXAS1, ZNF677, ARL14EPL, C2CD4B, CD160, VCF1, DDX46, ANKRD18B, ZNF471, FAM227A, ANKRD46, TIGD4, MDH1B, CSPG4P12, ADGB, RWDD2A, TLL2, ANKS1B,
ZFP14, ACTR3B, WDR17, ATG14, FAM177A1, ZC3H6, GTF2H3, EPC1, MECOM, DENND2C, C18orf32, ZNF26, MYLK3, CEP295, ZBTB8A, TMEM169, PTGR2, ZNF8, CDA, BLOC1S5, PGBD4, GTF2H2, CFAP251, RP11-169L17.3, SLPI

Transcription factor: ZNF829 (zinc finger protein 829)
